Organism: Homo sapiens
Source: Enrichr library lncHUB lncRNA Co-Expression
Set type: genes whose expression correlates most with the named gene across public RNA-seq samples
Resource: https://amp.pharm.mssm.edu/lnchub/

Genes (100):
AFF1, AFF4, APH1B, ARHGEF12, ARL1, AZI2, BBX, BLOC1S6, BORCS7, CANX, CCNDBP1, CCPG1, CDC50A, CEP120, CERT1, CHIC1, CHM, CLN5, CPEB4, CREBL2, CREBRF, CTSO, DNAJB14, DNAJB9, DNAJC3,
EID1, ENPP4, ERLEC1, FAM114A2, FBXL17, FBXL3, FBXL5, FCHO2, FICD, FNDC3A, GCC2, GOLM2, HBP1, HCFC2, IFNAR1, ITFG1, KIAA0232, LMBRD1, LMBRD2, LYSMD3, MAP9, MCFD2, MIGA1, MINDY2, MTMR6,
NBR1, NDFIP1, NUDT12, PCYOX1, PIGB, PIGK, PJA2, POLK, POLR2M, PPM1A, PRKAR1A, RAD17, RBL2, RBM43, REEP5, RNF14, RRM2B, SARAF, SCAMP1, SCARB2, SEC62, SEL1L, SERINC1, SERINC4, SKIC3,
SLC30A5, SLC30A9, SLC35A5, SNX2, SPG11, STAM2, TBCEL, TGOLN2, TMED7, TMED7-TICAM2, TMEM184C, TMEM192, TMEM245, TMEM59, TMF1, TMX4, TOR1AIP1, TRIP11, TSPYL1, TXNDC15, UBR1, UMAD1, USP8, UTP14C, ZCWPW2

Gene list: DNAAF4-CCPG1
